Disease: cerebral cavernous malformation 3
Species: Xenopus tropicalis
Database: Alliance of Genome Resources disease annotations
Description: A cerebral cavernous malformation that has material basis in mutation in the PDCD10 gene on chromosome 3q26.1.
Identifier: DOID:0060671
Synonyms: CCM3; cerebral cavernous malformations 3; PDCD10-related disorder
Parent terms: is a autosomal dominant disease; is a intellectual disability; is a Familial Cerebral Cavernous Malformation; is a Micrognathism
Evidence codes: IEA electronic annotation

Associated genes (1):
- pdcd10 (programmed cell death 10): implicated via orthology, IEA based on PDCD10 (Hsa); IEA based on PDCD10 (Hsa), Pdcd10 (Mmu)
